SP in posteror frontal cortex (motor cortex)
Homo sapiens, Harmonizome dataset Allen Brain Atlas Prenatal Human Brain Tissue Gene Expression Profiles

Set type: tissue
Association: gene-tissue associations by differential expression of gene across tissues
Measurement: gene expression by microarray

High expression (535):
CCDC185, GCG, MUC17, TMEM178A, LRRC4, CARD10, HCRTR2, ASTN2, DRC5, TXNDC2, EPHA2, PNMT, SPSB1, PPP1R1B, ABCA8, KCNJ4, TP53I11, KRT32, ACTA1, FLJ21408, STARD5, TBX21, PTPRU, SIGLEC12, FAM181B,
TLE4, CYP26A1, YPEL2, PPARD, SERPINB8, LOC729887, FAM184A, DAP, PRPF6, LINC02908, FGF18, NTRK3, PINX1, FAM50B, CBS, ELFN2, ARHGAP44, CLNK, SIPA1L1, SPOP, LOC100132147, CPVL, OR6V1, PI4KB, AAR2,
HTR1A, MST1R, DPP4, VWA7, GARNL3, FCER2, OR2T1, BACE2, ZMYND15, TRMT9B, TCEANC, GET4, PXYLP1, IL4R, HAS3, WFDC8, FIMP1, MOGS, NUAK1, CIDEA, MARCHF3, SPATA16, RBFOX3, PRR5-ARHGAP8, KCNC4,
TTTY21, ZNF70, KHDRBS3, VNN2, SLITRK5, CLCN4, RNPS1P1, OR6T1, ZAR1L, ADAMTS14, SLITRK1, GPR37, KRT1, RCAN1, LAGE3P1, HS3ST4, CDH16, FBXW7, SYT6, USP6NL, TSPO2, ADAM7, WFDC12, LSM11, TMEM185B,
RNF44, XRCC5, CLDN23, PLEKHA5, C19orf25, NR4A2, MGLL, HSPA12A, FPR2, PTGS2, IER5L, FADS2, PDE8B, ASB11, PA2G4, ZBTB22, GRIK3, CNIH3, GALR2, AFF3, ZNF385D, TM6SF1, FLJ30901, ARG1, CHPF2,
LINC01233, COMMD2, FANCE, SLC12A6, VSTM2B, TAS2R45, KRT34, KRT33B, ARL17A, DSCAM, ASB18, OSBPL3, NXPH3, DNAAF8, GPR12, QDPR, KCNF1, VPS37B, SEZ6, LOC644762, TBR1, ANKRD36BP1, KRTAP4-12, KCTD12, SACK1B,
MFSD6L, IGLL1, NGEF, OR6N2, USP17L25, SLIT1, STX19, MMP12, GNG7, KRT31, TSPAN18, RBPJP6, GDNF, CHPT1, PRR15, JMJD1C-AS1, DGAT1, SEMA4C, LRRC61, SH3BP5L, BICD1, CCSAP, TSACC, MYH1, OR52E2,
DSCAML1, IL36G, MGC12916, AHDC1, SPRED2, MLIP, LMO7, ADRB1, WASF1, GRM6, HTR2B, RNF113B, MYL4, MEDAG, ABCG1, MAP2K7, PHF12, AKAP7, IQSEC2, BUD23, OR9G1, OSBPL10, SYN3, PPIEL, LOC100129321,
SRRM5, TAS2R20, CRYM, PKNOX2, OR5B17, ANKRD2, DUSP14, KCNB2, ANKRD33B, CLDN4, PCGF2, RGS6, MYC, ITGB3, DOCK9, GHRHR, SH2D2A, HINFP, PATL2, CEBPB, ABL2, DBP, CACNG3, SPTAN1, CDH3,
ZNF445, CIB4, ANKRD20A7P, RGMA, SDHAP1, ADGRB2, RUSC2, CLRN2, CTNND2, EXOSC6, GADL1, IRF2BP2, EFNA1, ALKBH4, AXIN2, TMEM273, MAST1, PRPF8, FAM187B, ARMH4, SYVN1, ZNF174, KRTAP5-6, ZNF574, RBPJ,
MZF1, LZTS1, INTS4, PLCL2, GAS2L1P2, PML, PRRT2, AMER3, TBC1D29P, KCNA1, LINC00265, PPP1R10, IL10, MCMDC2, ZNF34, CDH10, SEPTIN4, C1QB, ZNF689, ADRA2A, CPTP, PNPLA7, CRY2, SLC18A1, LMO3,
TANGO6, CPLANE1, MMP25, NFASC, OR7G3, ATN1, POTEI, LOC388692, ZNF362, CLSTN2, ATG2A, DNAAF9, GCM1, NOS1AP, KLHL26, AICDA, HEATR4, TCL1B, ITPK1, RND1, SOWAHB, IDO2, MUCL1, LSG1, GH1,
KRT33A, AIMP2, LARGE1, SND1-IT1, ADCY2, WBP11P1, DRICH1, TOP3A, SWSAP1, RIOX1, SERPINA10, TTTY7, CPLX1, LDAF1, ADAMTSL1, STT3B, CHD8, NFYC, TMEM171, FAM3B, BRD4, ZZEF1, TTC22, CDR1, CEP68,
DPY19L2P3, LINC00482, PBX1, RRH, SIRT4, ST18, SRM, CT47A11, PCDHB17P, PKDCC, IGF2BP1, MFHAS1, BCL11A, PYGO2, CHTF8, LAGE3, VAPB, OLFML2B, LALBA, ZNF548, TTC9B, SPSB4, FABP6, OR2M1P, SLC28A3,
BACH2, PNPLA3, OR10J3, UBXN7, GOLGA2P5, NEURL1B, KRTAP26-1, BRINP2, KRTAP11-1, CDH22, ANKRD52, AZU1, TEX10, RASGRP4, GPR139, SF3B3, CELSR3, SDK2, RBFOX1, DLK2, NXF1, ASPHD2, GUCY1A2, TAAR5, CYB561D2,
AFDN-DT, UBTF, ATG13, KAZN, FAP, GAS7, LENG8, LCE2B, COL6A3, FAM90A27P, DOK6, SATB1, MIR205HG, DISP2, PCSK5, HSPB6, BCAR1, SIK1, TAS1R1, ECH1, GAL3ST3, KCNG1, BCL9L, SH3GL1, CLDN1,
GDPD5, C2CD3, TNIK, PLLP, IGF2-AS, SLC31A2, GALNT14, STAG3L2, EIF1AD, SRGAP1, RPRML, AADACL3, PDCD2L, CETN1, TMEM150B, ARHGAP15, ZNF827, LATS1, UBAP2, LINC00942, MCAT, ATF6B, LOC401357, TMPRSS13, GNAT1,
TRIM72, SMCO4, LINC00174, ZNHIT2, SUFU, LOC100129616, C8orf34, NLGN2, HOXA6, BRPF3, CRISPLD2, MAML3, SH3GL2, EFTUD2, TMEM86A, SNAPC2, SESTD1, ZNF506, CARMIL1, CAMKV, FKBP5, IL9R, LRRC10, BRD3, TG,
HRH2, FOXJ2, STRN4, RTP2, AP5B1, CIDEC, TMEM192, DUSP28, AKR1B10P1, GRP, CNTNAP3P2, PRR3, TCF7, SLC25A22, TMEM74, TSKU, SLC17A7, CDH26, NLGN1, NDRG1, SERTM1, KRTAP13-4, LRRC52, DOCK4, VENTX,
EFNA5, LOC100130507, KCNE1, CTTNBP2, OR1J4, NUMB, OR4F3, TMEM121B, GRPEL1, EMX1, LAMB2P1, URGCP, RXYLT1, FAM47A, USP21, OR4C15, NOC2L, POM121C, KRT3, KRTAP13-1, PKIG, CDK5R1, OR52W1, EP400, PRSS36,
ADM2, MYH14, SLIT3, CHGA, ZNF773, PTGES2-DT, TRAM2, PDZD2, OR10H2, TSHZ3, ZBTB7C, ARHGEF11, GABRG3, TRIR, LGALS9, GOLGA2P11, DLGAP1, OR4D10, SSBP3, KCNN2, ABCA2, EIF5A, PFKFB4, RPH3AL, LOC284825,
ELP3, INSR, ZSCAN4, RMND5B, GRIN2C, ZNF821, BCORL1, NAPA, IL17RE, HSFX1

Low expression (291):
FPGT, ATP10D, TMEM47, FLRT3, RAP1B, CA13, BAG4, PNPT1, ZNF75D, RIOX2, LINC00472, DIPK2A, MAPK10, NCAM2, COQ5, SPA17, PALS1, RMDN1, TMEM267, PRMT6, CCDC191, RIT1, FGFRL1, ETFDH, PCTP,
CROT, TMCC3, MBNL1, CPAP, ELAPOR2, SYNM, CFAP43, FUT8, SPATA13, MYL6, CREBL2, LIPA, RAVER2, VASP, LDB3, SMYD2, TCFL5, DPH3, IFT80, ZDHHC13, RAB27A, HSD17B4, MTM1, HSBP1, RABGGTB,
ETFB, PROX1, COG6, UBE2N, ZRANB3, SPG11, GALNT4, GOLGA8O, FBN1, PTPN13, PPIP5K2, RHOQ, DGKB, PM20D2, OLFM4, USP53, ZMYM6, ZNF561, STARD3NL, SUCO, SFRP2, ARHGAP36, SH3RF1, TM7SF3, GMFB,
CRTAP, VMA21, ELOVL7, CCDC25, ATP6V1G1, MET, YME1L1, SPRING1, UACA, SMC2, ZSCAN12, SLFN11, COMMD10, GASK1B, APBB2, LARP1B, FAHD2A, RAB10, DNAAF11, LOC100129034, EVI5, TMEM263, GEMIN6, TRAM1, GPATCH2,
PLOD2, PSORS1C1, ACAP2, SNX13, TMEM230, RWDD4, SMAD5, ARFIP1, LOC653653, RPAP3, GXYLT1, ZMYM4, CTSV, PROS1, AIDA, XPO1, CABCOCO1, LPP, RPGR, PIGW, ITGA6, SMIM15, TENT2, TPGS2, GZF1,
BORA, XRN1, RMP64, PRXL2C, HHATL, LOC100134173, POT1, RNF11, BTN3A2, C11orf65, ARMC10, ERAP1, SLITRK2, WARS2, SPATA45, MSH2, CDK14, RLN2, GDAP1, DNAH14, RFC1, ADCYAP1, NDUFB2, IZUMO4, RABGAP1L,
CD58, PLP1, MRPS31, CENPE, JAK1, GLIS3, SOX9, SVIP, PIAS3, SLC2A4RG, DLD, CNGA3, CCDC68, FOXO1, NUDT15, ULK2, NLK, PYGO1, RPS6KA3, PGAP1, PATJ, SPOPL, TWF1, CLXN, ANKRD7,
AP3B1, BCHE, SRP14, NEK1, HINT1, INTS13, NDST4, CIMAP3, APOOL, KRABD1, LOC100131564, SAMD4A, SDC2, COBLL1, DDX60, RLN1, TMTC2, ZBTB33, FAH, LOC124685, CACUL1, TBC1D9, RD3, SNX2, NDUFAF7,
COL24A1, NDUFS1, MTARC2, OSBPL8, ATPSCKMT, SLC17A6, ANKRD40, BTN2A2, C1orf53, TTC7A, LIFR, MTRF1L, CYP1B1, RMDN2, RORA, LOC646890, CD55, NR3C2, C3orf52, ORAI3, IRAK3, NBN, PIGB, KICS2, UBR2,
RARRES1, SNCAIP, LINC03040, B3GAT2, VDR, INSM2, CC2D2A, PRMT9, TMPRSS5, PUDP, TMTC1, WEE2-AS1, RAB8B, UNC119B, GALNTL6, STEAP3, MIS18BP1, KITLG, PIK3R3, ENKUR, IQGAP1, CDH20, ARL4A, GAS2, LTA4H,
DGKA, AGTR1, GPBP1L1, CDC23, SACS, MYEF2, NUDT2, MICU2, KLF12, CNR1, USP18, SHC1, SLPI, HNMT, OGFRL1, SLC24A3, MSH3, CMBL, ZNF699, PGM5-AS1, LOC441666, EPB41L2, OXR1, CACYBP, PARVA,
RASSF8, RSPH3, GPC5, NOTCH4, C1RL, ARHGAP6, AEN, BACH1, MGMT, SRPX, MRPL19, ARHGAP28, TCEA3, METTL15, TMEM107, NDUFB3
